# uniplex complex

Organism: Dictyostelium discoideum
Source: Gene Ontology annotations
Aspect: cellular component
Evidence codes: IBA biological aspect of ancestor

A calcium channel complex in the mitochondrial inner membrane capable of highly-selective calcium channel activity. Its components include the EF-hand-containing proteins mitochondrial calcium uptake 1 (MICU1) and MICU2, the pore-forming subunit mitochondrial calcium uniporter (MCU) and its paralog MCUb, and the MCU regulator EMRE.

Genes annotated directly (2):
- DDB_G0287825 (hypothetical protein): part of, IBA
- DDB_G0286429 (hypothetical protein): part of, IBA

Identifier: GO:1990246
Synonyms: mitochondrial uniporter complex; mitochondrial uniporter holocomplex
Parent terms: is a calcium channel complex; is a inner mitochondrial membrane protein complex
